# lysophospholipid translocation

Organism: Macaca mulatta
Source: Gene Ontology annotations
Aspect: biological process
Evidence codes: IBA biological aspect of ancestor; IEA electronic annotation

The movement of a lysophospholipid molecule from one leaflet of a membrane bilayer to the opposite leaflet.

Genes annotated directly (1):
- MFSD2A (MFSD2 lysolipid transporter A, lysophospholipid): involved in, IBA; IEA

Identifier: GO:0140329
Parent terms: is a phospholipid translocation; is a lysophospholipid transport
